polyphosphate biosynthetic process
Arabidopsis thaliana, Gene Ontology annotations

The chemical reactions and pathways resulting in the formation of a polyphosphate, the anion or salt of polyphosphoric acid.

Identifier: GO:0006799
Synonyms: polyphosphate anabolism; polyphosphate biosynthesis; polyphosphate formation; polyphosphate synthesis
Parent terms: is a polyphosphate metabolic process; is a biosynthetic process
Aspect: biological process
Evidence codes: IMP mutant phenotype

Genes annotated directly (1):
- PHO1 (phosphate 1): involved in, IMP PMID:27080106
